Gene set: Apocrine cell - Large Intestine
Species: Homo sapiens
Database: Enrichr library HuBMAP ASCTplusB augmented 2022
Set type: marker genes of a cell type
Resource: https://hubmapconsortium.github.io/ccf-asct-reporter/

Genes (101):
RP11-285A15.1 RP11-288H12.3 RP11-286B5.1 RP11-284L19.1 RP11-291C6.1 RP11-290L7.3 RP11-28B23.1 RP11-284B18.3 RP11-281O15.2 RP11-288E14.2 RP11-289A15.1 RP11-290D2.5 RP11-274B21.12 RP11-289E15.1 RP11-274B21.2 RP11-290L1.7 RP11-288G3.3 RP11-294C11.11 RP11-274E6.1 RP11-270B14.1 RP11-293K19.1 RP11-293G6__B.8 RP11-274B18.3 RP11-270M14.1 RP11-274E7.1
RP11-272P10.3 KRT7 RP11-284H12.1 RP11-289K10.1 RP11-288D15.1 RP11-281O15.7 RP11-288K12.1 RP11-287F9.1 RP11-274B21.3 RP11-272J7.6 RP11-293D9.2 RP11-290L1.4 RP11-290P14.2 RP11-290L7.5 RP11-287J9.1 RP11-271K11.5 RP11-270L13.1 RP11-287D1.3 RP11-271K11.1 RP11-281H11.2 RP11-272G22.2 RP11-270F18.2 RP11-294C11.3 RP11-274J15.2 RP11-281J9.1
RP11-272M24.2 RP11-290O12.1 RP11-290L1.6 RP11-291L19.1 RP11-293F5.8 RP11-291H24.1 RP11-281O15.5 RP11-286N22.8 RP11-272G22.3 RP11-285M22.2 RP11-283C24.2 RP11-273P3.1 RP11-292I17.1 RP11-293I14.2 RP11-272L13.2 RP11-293A21.2 RP11-293B7.1 RP11-288C17.1 RP11-282M24.1 RP11-293B20.2 RP11-281B1.2 RP11-292B8.2 RP11-286H14.2 RP11-272G22.1 RP11-28P17.3
RP11-294C11.1 RP11-274B21.13 RP11-290I21.2 RP11-291O7.1 RP11-288C17.3 RP11-28O3.1 RP11-274B21.1 RP11-281P11.1 RP11-286H14.1 RP11-274B21.4 RP11-292K15.1 RP11-294C11.10 RP11-291L22.9 RP11-274E7.2 RP11-289I10.2 RP11-272L13.4 RP11-289I10.3 RP11-290H9.2 RP11-271C24.3 RP11-271K11.6 RP11-288G3.4 RP11-292K15.2 RP11-286H14.4 RP11-270C12.3 RP11-274B21.5
RP11-282M16.1
